# neutrophil migration

Organism: Xenopus laevis
Source: Gene Ontology annotations
Aspect: biological process
Evidence codes: ISS sequence or structural similarity

The movement of a neutrophil within or between different tissues and organs of the body.

Genes annotated directly (1):
- jagn1.L (jagunal homolog 1 L homeolog): acts upstream of or within, ISS

Further genes annotated to more specific terms (1):
- pikfyve.L (phosphoinositide kinase, FYVE finger containing L homeolog)

Identifier: GO:1990266
Parent terms: is a granulocyte migration
Child terms with annotated genes: neutrophil chemotaxis (1)
